MP_DECREASED_CORNEA_EPITHELIUM_THICKNESS
Mus musculus, MSigDB 2026.2.Mm, Mammalian Phenotype Ontology

decrease in the width or number of cell layers of the smooth stratified squamous epithelium that covers the outer surface of the cornea

Exact source: MP:0020855

Members (9):
- Arsb (arylsulfatase B)
- Bnc1 (basonuclin zinc finger protein 1)
- Foxe3 (forkhead box E3)
- Krt12 (keratin 12)
- Krt14 (keratin 14)
- Lgr4 (leucine-rich repeat-containing G protein-coupled receptor 4)
- Msx2 (msh homeobox 2)
- Pax6 (paired box 6)
- Pxdn (peroxidasin)
